Dicarbasulf
Homo sapiens, DSigDB

Evidence: PubChem bioassay activity

Targets (1):
- HSPB1 (heat shock protein family B (small) member 1)
